Compound: PD181989
Species: Homo sapiens
Database: Probes & Drugs

Targets (4):
- GRIN1 (glutamate ionotropic receptor NMDA type subunit 1): cellular pActivity 8.1
- GRIN2A (glutamate ionotropic receptor NMDA type subunit 2A): cellular pActivity 4.92
- GRIN2B (glutamate ionotropic receptor NMDA type subunit 2B): cellular pActivity 8.1
- GRIN2C (glutamate ionotropic receptor NMDA type subunit 2C): cellular pActivity 4.41
